ZNF558 (zinc finger protein 558)
Homo sapiens, ChEA3 tissue library, liver

Content: genes co-expressed with the factor in samples of this tissue

Co-expressed genes (300):
HSP90B1, PRSS46P, CRELD1, ANAPC4, TBC1D3K, HSPA5, TMEM50B, PDIA4, SLC1A3, CXCL17, NRDC, PDIA3, COL4A5, PLEKHH1, HNRNPA1P27, OFD1, COL4A6, TSPYL2, PDIA6, RFX6, ZNF761, HYOU1, MANF, RP11-420K14.1, DNAJB11,
MIA-RAB4B, FLRT3, AC226119.4, MAGED4B, VN1R51P, CAPRIN2, RCBTB1, MS4A18, DRAXINP1, LGI4, SLC25A36, GGTLC5P, SPINK1, OTX2, LCN9, ZNF204P, GGT3P, NAP1L4P1, GAS2L1P2, MIS12, HNRNPA1P64, ZNF211, RGPD6, EBF4, CEACAM19,
AK4, MOSPD1, CRELD2, OR8Q1P, RPRM, S100A13, SPINT1, ZNF160, PGF, MAGED1, ZNF177, ATP2A2, SMARCA1, PDCL3P4, PKDCC, AC013268.3, FYRD1, CLDN18, FAM9A, PHF8, KCND1, AFP, CH17-248H7.2, HERPUD1, PRPF39,
ZNF223, RAB17, H2AP, ZMYM3, ZBTB40, CASK, TOP3B, ALOX15B, CPT1B, RP11-417L14.1, OCLN, CTD-2503O16.1, ASXL1, ZNF432, FNBP4, LAMA1, FLRT2, JADE3, CAPN12, HS6ST2, ZNF165, PTPRM, DUSP13B, WSB1, ERP44,
BCORL1, HOOK3, RAB15, ZSCAN4, ZG16, SOS1, CBX3P6, PPP4R3A, SEL1L, OCRL, ZSCAN12P1, SSXP10, AFDN, OOSP2, POLI, ZNF614, TNFRSF10B, RFPL3, WASH6P, GPC3, MIER3, SLC9A7, C5, EDA2R, TRNP1,
DNAJC3, DCAF5, BRICD5, IHH, STT3B, DOCK3, AC078899.3, CTD-2331H12.5, CNKSR1, RFPL3S, SCMH1, ZNF224, PRKCSH, MYRFL, AC074141.3, CALR, TUT4, OVOL2, FAM193B, TMED9, ESRP1, GOLGA6L4, ZDHHC9, RP3-407E4.2, BATF3,
SLC9A6, MOV10, SIPA1L1, IGSF3, NUDT9, MERTK, HMGB3P31, AP1G2, YTHDC1, ISX, MBD1, SEC31A, FGB, SRSF11, RP11-114H24.2, RBM6, RBM5, UBE2Q2, MSTO2P, PRDX4, TTC17, KDM5C, GOLGA8A, MSTO1, DDIT3,
NEDD4L, TMEM41B, GANAB, RGL3, ZNF189, CLSTN3, GGTLC3, CATSPERH, CCNL2, PARP6, LMBR1L, GOLM1, FAM219B, PWWP3B, F11R, PLXNA3, ZNF248, SYTL5, GGA3, ANO9, RP11-599B13.9, NKTR, GOLGA8B, SETD6P1, TRPV6,
MYO3A, AC087762.1, NT5C2, C1QL2, BTAF1, NUCB1, MST1, AKAP17A, ZNF334, MYSM1, WASH2P, NR0B1, ZNF195, SEMA6A, NFRKB, UBQLN4, IL37, GRIPAP1, RP11-228M15.1, HNRNPDL, GJA1, ZRANB3, RP11-642E20.3, LRRC39, NPHP3,
KDM6A, XXBAC-BPG111L9.8, CLEC18C, AL355480.4, RP11-1223D19.5, WDR27, SF3B1, ZNF419, PDIA5, KLB, MORF4L2, ASB12, ZNF222, SMG1P7, RP11-404K5.1, MALT1, DDOST, GSTA8P, CACNA1F, XXBAC-BCX105D18.9, RP11-134F2.8, STX3, DPY19L3, ASRGL1, EPCAM,
MAP3K15, GNB3, RADX, DPRX, PAPOLA, GUCA1B, APOOP4, ZNF44, CEP95, MSANTD2, PPP1R21, STK39, ZNF202, ZNF613, VEGFA, FAM163A, TIA1, FOXJ3, TCEAL9, IGF2BP2, ACSL4, RBM39, TBC1D3B, ZSWIM5P2, FMOD,
KPNA3, GARIN1A, STT3A, SCARB2, PARM1, SALL4, RP11-560L11.1, HERC2P9, CHKB-CPT1B, MARCHF6, HOOK2, MEP1A, DNASE1, RCC2P6, POFUT2, CYP4F25P, UNC93A, ZNF547, CDC42BPG, RP5-1187M17.10, ZNF841, MOGS, SKIC2, GSTA2, STRCP1
